# decreased inguinal fat pad weight

Organism: Mus musculus (genes given as human orthologs)
Source: Harmonizome dataset MPO Gene-Phenotype Associations
Set type: phenotype
Association: gene-phenotype associations from phenotyping studies of knockout mice
Measurement: association by various assays depending on phenotype

less than average weight of the encapsulated adipose tissue found in the groin (Mammalian Phenotype Ontology, MP_0009293)

Genes (21):
- RBL1 (RB transcriptional corepressor like 1)
- MSTN (myostatin)
- BSCL2 (BSCL2 lipid droplet biogenesis associated, seipin)
- EIF4EBP1 (eukaryotic translation initiation factor 4E binding protein 1)
- EIF4H (eukaryotic translation initiation factor 4H)
- LPIN1 (lipin 1)
- PLIN1 (perilipin 1)
- GHR (growth hormone receptor)
- NPY6RP (neuropeptide Y receptor Y6, pseudogene)
- SAMD4A (sterile alpha motif domain containing 4A)
- ID2 (inhibitor of DNA binding 2)
- CIDEC (cell death inducing DFFA like effector c)
- DRD2 (dopamine receptor D2)
- ESRRA (estrogen related receptor alpha)
- LGALS12 (galectin 12)
- PPARG (peroxisome proliferator activated receptor gamma)
- G0S2 (G0/G1 switch 2)
- PTPN1 (protein tyrosine phosphatase non-receptor type 1)
- GNG3 (G protein subunit gamma 3)
- PNRC2 (proline rich nuclear receptor coactivator 2)
- BUB1B (BUB1 mitotic checkpoint serine/threonine kinase B)

Link: http://www.informatics.jax.org/searches/Phat.cgi?id=MP:0009293
